Organism: Homo sapiens
Source: TransmiR v3, ChIP-seq

Level 1: binding at a predicted promoter (74):
hsa-mir-10397, hsa-mir-12136, hsa-mir-1260b, hsa-mir-1267, hsa-mir-1296, hsa-mir-148a, hsa-mir-185, hsa-mir-22, hsa-mir-26b, hsa-mir-301a, hsa-mir-3122, hsa-mir-3124, hsa-mir-3137, hsa-mir-3160-1, hsa-mir-3184, hsa-mir-3198-2, hsa-mir-32, hsa-mir-342, hsa-mir-3651, hsa-mir-3661, hsa-mir-3675, hsa-mir-3679, hsa-mir-4289, hsa-mir-4420, hsa-mir-4521,
hsa-mir-454, hsa-mir-4638, hsa-mir-4645, hsa-mir-4659b, hsa-mir-4668, hsa-mir-4678, hsa-mir-4720, hsa-mir-4726, hsa-mir-4729, hsa-mir-4741, hsa-mir-4746, hsa-mir-4761, hsa-mir-4772, hsa-mir-4797, hsa-mir-4802, hsa-mir-4804, hsa-mir-5087, hsa-mir-548ay, hsa-mir-548s, hsa-mir-548x, hsa-mir-548z, hsa-mir-550b-1, hsa-mir-555, hsa-mir-563, hsa-mir-5696,
hsa-mir-5698, hsa-mir-581, hsa-mir-6073, hsa-mir-6132, hsa-mir-632, hsa-mir-6504, hsa-mir-6512, hsa-mir-6513, hsa-mir-663a, hsa-mir-6716, hsa-mir-6785, hsa-mir-6788, hsa-mir-6806, hsa-mir-6847, hsa-mir-6859-1, hsa-mir-6859-2, hsa-mir-6859-3, hsa-mir-6859-4, hsa-mir-762, hsa-mir-7849, hsa-mir-7854, hsa-mir-7974, hsa-mir-8072, hsa-mir-92b

Level 2: binding at a promoter supported by high-throughput data (24):
hsa-mir-1255b-2, hsa-mir-1304, hsa-mir-194-1, hsa-mir-21, hsa-mir-215, hsa-mir-3134, hsa-mir-320b-2, hsa-mir-3945, hsa-mir-423, hsa-mir-4421, hsa-mir-4485, hsa-mir-4498, hsa-mir-4511, hsa-mir-4642, hsa-mir-4663, hsa-mir-612, hsa-mir-6500, hsa-mir-6766, hsa-mir-6797, hsa-mir-6801, hsa-mir-6848, hsa-mir-6854, hsa-mir-6884, hsa-mir-7111

Transcription factor: HMBOX1 (homeobox containing 1)
